Med1
Rattus norvegicus, miEAA, TransmiR Transcription factors precursor

microRNAs (42):
rno-let-7b, rno-let-7c-2, rno-mir-103-1, rno-mir-1249, rno-mir-1306, rno-mir-141, rno-mir-146b, rno-mir-153, rno-mir-1949, rno-mir-200c, rno-mir-207, rno-mir-208b, rno-mir-22, rno-mir-300, rno-mir-3075, rno-mir-320, rno-mir-33, rno-mir-340-1, rno-mir-340-2, rno-mir-344g, rno-mir-3542-2, rno-mir-3566, rno-mir-3569, rno-mir-3575, rno-mir-375,
rno-mir-376a, rno-mir-376b, rno-mir-376c, rno-mir-582, rno-mir-6317-1, rno-mir-6317-2, rno-mir-632, rno-mir-6321, rno-mir-6326, rno-mir-6332, rno-mir-667, rno-mir-709, rno-mir-7578, rno-mir-7a-1, rno-mir-7a-2, rno-mir-874, rno-mir-92b
